serotonin uptake
Sus scrofa, Gene Ontology annotations

The directed movement of serotonin into a cell, typically presynaptic neurons or glial cells. Serotonin (5-hydroxytryptamine) is a monoamine neurotransmitter occurring in the peripheral and central nervous systems.

Identifier: GO:0051610
Synonyms: 5-HT uptake; 5-hydroxytryptamine uptake; 5HT uptake; serotonin import
Parent terms: is a organic hydroxy compound transport; is a nitrogen compound transport; is a neurotransmitter reuptake
Aspect: biological process
Evidence codes: IBA biological aspect of ancestor; IEA electronic annotation

Genes annotated directly (1):
- SLC6A4 (solute carrier family 6 member 4): involved in, IBA

Genes annotated directly: involved in, IEA (8):
SLC18A1, SLC22A2, SLC18A3, SLC18B1, SLC22A1, SLC18A2, SLC22A3, SLC29A4
